Organism: Candida albicans SC5314
Source: Gene Ontology annotations
Aspect: cellular component
Evidence codes: IEA electronic annotation

Genes annotated directly (1):
- IPL1 (aurora kinase): located in, IEA

GO term: meiotic spindle midzone
The area in the center of the meiotic spindle where the spindle microtubules from opposite poles overlap.
Identifier: GO:1990385
Parent terms: is a spindle midzone; part of meiotic spindle
